Organism: Homo sapiens
Source: Harmonizome dataset Reactome Pathways 2014
Set type: pathway

Genes (22):
BSG DLAT DLD LDHA LDHB MPC1 MPC2 PDHA1 PDHB PDHX PDK1 PDK2 PDK3 PDK4 PDP1 PDP2 PDPR PPARD RXRA SLC16A1 SLC16A3 SLC16A8

Gene set: Pyruvate metabolism
The chemical reactions and pathways involving pyruvate, 2-oxopropanoate. (Gene Ontology, GO_0006090)
Link: http://www.reactome.org/PathwayBrowser/#/R-HSA-70268
